Pax5 (paired box 5)
Mus musculus, ChIP-Atlas target genes

Method: ChIP-seq peaks within 1 kb of the transcription start site, averaged over public experiments; at most 1,000 genes are listed

Genes ranked by mean peak score (1000):
Ruvbl1, Ndufb8, Irgm1, Pabpc1, Atad2, Socs5, Taf15, Ndufb5, Mrpl47, Jun, Fam98a, G3bp2, Pnn, Ankhd1, Reep2, Gzf1, Zfr, Frmd5, Rhbdd3, Ewsr1, Gnpat, Fsaf1, Tmem107, Tob1, Slc38a10,
Dusp3, Bfsp2, Pdlim5, Dhodh, Psmc6, Mocs2, Lrp10, Hnrnpm, Lrp8, Snai1, Lrch3, Tmem260, Rgl2, Pkn3, Tmem64, Cog2, Elp1, Abitram, Cap1, Prkab2, Syvn1, Gna11, Trip4, Cfap58, Snx1,
Sdhc, Mpz, Pgm2l1, Trim16, Txnl4a, Naa12, Narf, Map2k4, Ggnbp2, Kcnk10, Sumo3, Psph, Cct6a, Ipo13, Ola1, Ccdc134, Swi5, Golga2, Ttc32, Dbp, Lancl2, Slx1b, Bola2, Zfp688, Ahdc1,
Mrps21, Dars1, Dgat2, Grb2, Apbb1ip, Stk38, Dcun1d5, Vmp1, Ptrh2, Dync2h1, Mmaa, Selenom, Dhx33, Pole4, Vps13a, Rab33b, Pofut2, Coq3, Ncoa3, Adss, Mrps7, Gga3, Cnot11, Atl3, Mycbp,
Tmem68, Tgs1, A430005L14Rik, Nsun4, Senp5, Picalm, Nhlrc1, Slc60a2b, Taf10, Katna1, Tmem181a, Dclk2, Angptl4, Slc25a51, Keap1, Naa40, Mcl1, Hyou1, Tfeb, Tcta, Rhoa, Brox, Aida, Ppp1r18, Gpr19,
Septin9, Nfkbid, Meaf6, Spag4, Rad51ap1, Ferry3, Plekhm1, Eif4b, Dhx35, Xpc, Lsm3, Hps3, Hyls1, Csnk1g2, Dnpep, Letm2, Mesd, Spsb1, Kif11, Cmtm6, Ypel3, Phka2, Golga1, Vkorc1l1, Slbp,
Rheb, Dctd, Zfp1, Naglu, Chtop, Pdf, Pdp1, Atp6v1e1, Klhl9, Fkbp5, Mtmr3, Isy1, Trmt1, Gm266, Eml4, Ddx20, Ubp1, Stau2, Polr2j, Dcaf11, Clcn3, Kifc1, Ankrd12, Dtnb, Strada,
Siglecg, Pex11b, Kifc5b, Cul7, Vpreb1b, Coq10b, Ankrd10, AW209491, Cd22, Ergic3, 6430550D23Rik, Kbtbd2, Znrf3, Poli, Ccnt1, Ranbp2, Bcat1, Stag3, Gpc2, Khsrp, Ccnyl1, Hapstr1, Samm50, Ergic2, Fam76a,
Trmt112, Prdx5, Dnajc13, Chaf1b, Cenpv, Rbm38, Mterf2, Arih1, Ythdc1, Cfap97, Fancc, Apc, Cox7a1, Angel2, Ark2n, Senp1, Isca1, Nudt16, Pfkm, Gnaq, Bdp1, Tmem33, Gng2, Ankrd42, Dstyk,
Safb2, Safb, Zbtb43, Pdxdc1, Mpv17l, Oaz1, Stt3b, Birc6, Lpxn, Mpnd, Txndc11, Lsm11, Ss18l1, Psma7, Tuba1b, Rbx1, Or4e2, Rnaset2b, Tubg1, Retreg3, Ppm1l, Sltm, Fip1l1, Dusp2, Id3,
Gde1, Polr2a, Abhd17b, 1110059E24Rik, Otulinl, Atp6v0a2, Ppp6c, Ifrd2, Alcam, Rps2, Ezh1, Tmed3, Xrcc1, Pinlyp, Tpst1, Rnaset2a, Spindoc, Oasl1, Tbc1d14, Cep131, Spg11, Dact3, Msmo1, Myl12b, Relt,
Erdr1x, Slc25a20, Miso1, Fmnl3, Taf5, Gtpbp2, Zdhhc16, Exosc1, Coro7, Stk40, Tap2, Pip4k2b, Hagh, Fahd1, Pold1, Rer1, Morn1, Pum2, Slc25a33, Got2, Klf6, Pigs, Tcf4, Dennd6a, Cdc42,
Asph, Syne2, Phf20, Glt28d2, Ugdh, Tmed7, Eif1a, Suox, Ovol2, Slc9a5, Fhod1, 0610030E20Rik, Fbxo31, Pcif1, Ocel1, Cdca4, Fnbp4, Timm13, Sde2, Drap1, AI837181, Wipi2, Lemd3, Prr14l, Plekhm3,
Atad1, Phldb3, Bcl2l13, Pik3r4, Rnf14, Dpp9, Eif4g3, Ncapd2, Mrpl51, Bicdl1, Gfod1, Gpr142, Rnpepl1, Adcy7, Pold2, Cluh, Lrrc42, Ift25, Cdc37l1, Map2k2, Tex10, Tpt1, Csnk1a1, Slc11a2, Erg,
Pabpc4, Papola, Asxl2, Rmdn1, Zfp286, Mapkbp1, Thumpd3, Tomm7, Tmf1, Hpcal1, Psma1, Rfx1, Peak1, Hmg20a, Cry2, Rbm25, Cfap410, Mindy2, Lnpep, Ric1, Sp4, Nphp4, Kcnab2, Lsm12, Prpf4,
Cdc26, Klhl14, Ywhaz, Ahi1, Cdkl1, Rpl17, Them6, Arl4c, Cyp4f13, Pip5k1a, Mrpl45, Rnf149, Lca5, Thrap3, Nfyc, Tmbim6, Zc3h14, Wdr70, Taldo1, Ddx11, Tbc1d1, Ift172, Mat2a, Stmn1, Rabif,
Pycr2, Prkag2, Ccdc171, Copg2, Tbc1d13, Npy, Asrgl1, Zfp655, Urgcp, Pnkd, Aamp, Cherp, Ctcf, Slc72a1, Kbtbd7, Gripap1, Coq9, Ciapin1, C2cd5, Rpl27, Wapl, Sft2d2, Msh6, Atf7ip, Mrpl2,
Klc4, Zbed4, Sh3bp5, Ddx46, Ulk3, Cox7a2, Phf7, Bap1, Ulbp1, Bola3, Casp8ap2, Rps24, Scamp2, Slc37a4, Syce2, Snx11, Commd9, Primpol, Casp3, Ssna1, Anapc2, Pex10, Traf3ip3, Bach1, Ablim3,
Agtpbp1, Clec2d, Cecr2, Kcnk4, Supt7l, Slc4a1ap, Abcf1, Atp2b1, Insm1, Sypl1, Top3b, Arid3a, Ap1m1, Nedd8, Gmpr2, Imp3, Abcf3, Rps19, Ppp1r16b, Nkain3, Snx2, Cic, Atp5po, Fan1, Dok4,
Chmp5, Bag1, Diablo, Rbis, Galk1, Ublcp1, Denr, Hmg20b, Cd2ap, Mast3, Sufu, Actr1a, Aph1a, Pip4k2a, Nemf, Acot2, Abhd11, Garin5a, Emc10, Plcg2, Cacna1b, Slc25a29, Naca, Josd2, Pwwp2b,
Zcwpw1, Smim7, Yy1, Zfp422, Pnpla8, Fbxo42, Gdpgp1, Cib1, Mical1, Hdlbp, Zfp142, Bcs1l, Topors, Tzmp1, Mtrf1l, Chsy1, Nr1h2, Sorbs2, Cyld, Fbxw8, Dst, Bend6, Rab1b, C9orf72, Oard1,
Nfya, Gtf2h2, Cd37, Septin2, Cox7c, Map3k7, Il7, Rnf4, Tcp1, Mrpl18, Terf1, Ppp1cb, Mepce, Thumpd2, Il3ra, Adsl, Prodh, Rpl22, Iqgap1, Crocc, Mbd1, Ubl5, Fbxl12, Dtx4, Cd164,
Optn, Tnfaip8, Urm1, Cdk2ap1, Ubxn2b, Luc7l, Tdp2, Acot13, Entpd7, Arpc3, Polr3d, Pnrc1, Aatf, Pacsin1, Atad3a, Ttll1, Lonrf1, Tmx4, Gpn2, Eloa, Pals1, Nampt, Sowahc, Septin10, Cabin1,
Rel, Pcid2, Cul4a, Vamp4, Rbbp6, Cep70, Htt, Saysd1, Bcl10, Hexb, Hdac5, Trappc5, Zap70, H13, Gnpnat1, Thap4, Atg4b, Scrib, Usp20, BC005624, Dnttip1, Pik3ap1, Ost4, Ehmt1, Mmd,
Def6, Pi4k2a, Sys1, Mogs, Fzr1, Hsd17b7, Tmem38b, Cacybp, Wdr81, Hint3, Ajuba, Exosc10, Tubb4b, Cep85, Sgo1, Cyb5r1, Mtpn, Utp25, Zfp438, Ube2q1, Mknk1, Jmjd7, Adam10, Trit1, Gins2,
Ran, Uck2, Mettl6, Eaf1, Brk1, Kank2, Lat, Wiz, Mpzl1, Usp48, Cdk5rap3, Trim11, Zfp939, Dpysl2, Rcbtb1, Herc2, Nop9, Dhrs1, Pttg1ip, Taf11, Anks1, Atp6v1c1, Tpm1, Trp53rkb, Lrrc58,
Dnaaf10, Pno1, Lrrc45, Cenpx, Asns, Ankrd28, Mphosph8, Smg9, Zfp281, Ccny, Plk3, Htr2a, Ppp4r3b, Slc25a39, Ppp1r12a, Asmt, Zfp524, Fiz1, Cnn3, Abtb1, Rhobtb1, A930033H14Rik, Slc3a2, Limk1, Pet117,
Mapre1, Kat14, Thap12, Herpud1, Zfpl1, Cdca5, Arhgef17, Katnal1, Lss, Hnrnpa1, Cbx5, Tpmt, Kdm1b, Ddx6, Snip1, Dnali1, Tank, Lfng, Rag1, Szt2, Med8, Paf1, Mysm1, Med29, Upf1,
Fpgs, Zbtb4, Srsf10, Eif2ak4, Arhgap33, Cebpg, Pik3c3, Leprot, Actr1b, Paip2b, B3galnt2, Pola1, Tmem167b, Zfp995, Cd79a, Pknox1, Ube2n, Tmcc1, Casp9, Birc2, Sec61a1, Pacsin2, Fchsd2, Add3, Ctr9,
Micu2, Dnajc14, Dennd4c, Srebf1, Sspn, Cdc7, Rsph3a, Bnip3l, Chct1, Marchf5, Cpeb3, Aacs, Gtpbp4, Amz2, Macroh2a1, Tmem198b, Armc5, Zfp696, H3f3a, Slc25a27, Cyp39a1, Ppox, Prrg2, Nosip, Bsnd,
Ltbp2, Elk4, Hjurp, A730008H23Rik, Selplg, Smchd1, Pusl1, Acap3, Tle6, Zcchc2, Ipo7, Sugp2, Armc6, Asf1b, Mknk2, Mnd1, Txn1, Atp8a1, Atf2, Opa3, Slc33a1, Rad23b, Spice1, Armh3, Parp4,
Kpna3, Smarcal1, Ccdc34, Twsg1, Dido1, Camta1, Wdr47, Lyn, Tti2, Kbtbd3, Aasdhppt, Nod1, Rangrf, Ccnj, Tdrd3, Icam1, Birc5, Nupr2, Prpf4b, Tor3a, Zfp382, Stt3a, Tpst2, Rasa1, Prmt7,
Med7, Ep400, Otud3, F2r, Cpeb4, Rasal1, Asb1, Pkn2, Ppp2r1b, Utp3, Runx1, Mtmr10, Lactb, Rnf34, Siral2, Zfp775, Mbd2, Cdk5rap2, Fbxo22, Senp7, Vamp3, Sft2d3, Blnk, Harbi1, Atg13,
Nr2c2, Setx, Cops3, Trim26, Cep152, Pwwp3a, Adrm1, Tasor2, Gpat3, Caap1, Nudt1, Wasl, Ddb1, Scaf4, Adh5, Crbn, Tmem120b, Utp15, Ankra2, 3110040N11Rik, Tatdn2, Rita1, Ddx54, Odc1, Mzb1,
Uba6, Pitpnb, Ncapg2, Ddx10, Clpx, Gpd1l, Skic8, Map3k2, Cables2, Cmc1, Pkdrej, Crtc1, Iqch, Aagab, Bclaf1, Eif4h, Afg2a, Nudt6, Ralbp1, Slc39a6, Elp2, Eif3d, Rnf138, Zfyve26, Rad51b,
Braf, Copb2, Dusp23, Map2k1, Uhrf2, Epg5, Nol8, Cenpp, Zbtb21, Gm2a, Syt14, Fasn, Gucy2g, Me2, Plxnb1, Haao, Tuft1, Slc49a4, Prkca, Tars1, Ap2b1, Hsp90aa1, Ppp2r5a, Ppib, Pes1,
Ascc3, Ftsj1, Edf1, Abhd10, Sorbs1, Pcgf5, Ap2a2, D16Ertd472e, Rassf1, Ncoa2, Gsk3a, Slco3a1, Lrrc56, Hras, Taf13, Dguok, Napa, Cct2, Get1, Fbxo6, Smpd3, Tcp11l2, Sec24c, Mospd3, Fkbp3,
Nek11, Aste1, Metap1, Sik3, Pafah1b2, Hivep2, Ints13, Fgfr1op2, Dlst, Nmt2, Farsa, Osbpl2, Pxmp4, Ankrd6, Acadm, N4bp2, Slc9a1, Mybl1, Orc5, Nrbf2, Preb, Smndc1, Snx3, Fam76b, Cep57,
Rtf2, Tbccd1, Dnajb11, Rsph3b, Susd6, Otulin, Pex3, Adat2, Arrdc2, Srsf11, Lrrc40, Snd1, Trim25, Otud7b, Uvssa, Zfp558, Ccs, Ccdc87, Mtcl1, Seh1l, Bicd2, Prepl, Camkmt, Rab11fip1, Per2,
Arl4a, Golga3, Nolc1, Togaram1, Klhl28, Ostm1, Rmp64, Ttyh3, Hif1a, Dvl1, Slc17a4, Qki, Sap30bp, Recql5, Glrx3, Ube2f, Zc3h6, Exosc3, Suz12, Trappc2b, Gxylt1, Strn, Usp3, Timm8b, Sdhd
